microRNA set: SOX12
Species: Homo sapiens
Database: miEAA, NPInter mature

microRNAs (20):
- hsa-miR-1207-3p
- hsa-miR-1226-3p
- hsa-miR-1257
- hsa-miR-145-3p
- hsa-miR-196a-3p
- hsa-miR-196b-3p
- hsa-miR-296-3p
- hsa-miR-297
- hsa-miR-30a-3p
- hsa-miR-30b-3p
- hsa-miR-30c-1-3p
- hsa-miR-30d-3p
- hsa-miR-30e-3p
- hsa-miR-3184-5p
- hsa-miR-379-3p
- hsa-miR-411-3p
- hsa-miR-423-3p
- hsa-miR-486-3p
- hsa-miR-574-3p
- hsa-miR-744-3p
